microRNA set: AC140912.1
Species: Homo sapiens
Database: miEAA, NPInter mature

microRNAs (2):
- hsa-miR-214-5p
- hsa-miR-760
